Organism: Homo sapiens
Source: ChEA3, GTEx co-expression library
Content: the 300 genes whose expression follows the factor's most closely across GTEx samples

Co-expressed genes (300):
OR10G3, TBX19, HFM1, POMC, CRHR1, GNB3, NNAT, TMEM61, NKX1-1, LHX3, AVPR1B, NRG3-AS1, RAB3B, ASCL1, REC8, RASD1, INSM1, PRL, IGSF1, COL22A1, LINC01776, PHF21B, ASIC4, FOXO6, CHST8,
NLRP1, PCSK1N, BAIAP3, ZNF10, SIX6, LINC01586, POU1F1, ARHGAP36, KCNH6, CFC1, PLD3, TSHB, NEUROD4, SCG5, LINC01201, GCK, DMBX1, C21orf58, JAG2, ARFGAP1, NPTX2, GAL, PROP1, NSG1, ADGRD2,
C14orf39, FFAR4, STK33, NAALAD2, MIR7-3HG, VWA7, ZP1, GHSR, MIR1179, HTATSF1, TAC4, RGS16, ZSCAN1, MYO15A, PAXBP1-AS1, C17orf107, ZFR2, TMEM63C, SNTG2, SCG2, ZBTB49, SAMD11, KSR2, TRHR, EOLA1-DT,
CDKN2A, CEP126, CFAP91, EMC10, PILRB, SLC4A8, GSE1, AHI1, GPR50-AS1, CGA, ZNF571, P3H3, HES6, FAM163A, NPHP4, CHGB, CLDN9, CNGA3, GPR61, CPEB1, YIPF2, IFT27, GNAS, LINC00632, P4HTM,
TP53BP1, CFAP95, LHB, LINC00052, ANAPC1P1, ABCC8, SMPD4, TRPC3, DBX1, RIMBP2, CHRNE, NCOR2, AGO3, PLAGL1, AP3D1, KRABD3, UNC79, GOLGA2, ATP6V0E2-AS1, QSOX2, PACRG, RTEL1, COL11A2, IFT172, DZIP3,
TP53I13, COG7, SERTM1, GJB7, GH1, PRLHR, RHBDD2, FBXO16, GOLGA3, PCDHB1, CCR10, ZNF667, TMEM179, LINC01977, CUTA, TSC2, LINC00665, LINC02082, ABHD16A, CPEB1-AS1, RTBDN, EME2, TTC3, TGFBR3L, NAT16,
RADX, TSPYL2, CDRT4, CA8, ATP8A2, COL9A2, BPIFB3, EFHC1, HDAC6, DPH1, VWDE, RTL5, FAM227A, CUL7, CCDC181, NUMBL, CPSF7, ABCA7, COQ8B, VWA5B1, GALR1, SSC5D, AAAS, PHC1, CPNE7,
CHD5, CCDC24, B9D1, SUN1, DRD2, OTOS, UGT2A2, SEZ6L2, CRHR2, OTOG, RING1, MSX1, ATG13, MIR503HG, TNFRSF11A, PTP4A3, ZNF331, ZNF76, VWA5A, IL17RC, PBXIP1, SPPL2B, RGPD1, LINC01257, MIAT,
PPP1R37, CERK, THAP7, CITED1, MEAF6, EXTL3-AS1, BBS4, ZNF23, PTPN23, MAGED2, MDH1B, MAGED1, TSPEAR, NUDT14, PLXNA3, BRF1, STAG3L5P, CELF3, LINC02485, GLT8D1, MAMLD1, RAX2, ZSWIM8, RPRM, RPH3AL,
PTPRN, UGT2A1, KCNH2, LINC00269, MAMDC2-AS1, TCTN1, GPR50, TPH2, RFX1, L3MBTL1, TMEM244, DMRTA2, MBD6, LZTR1, RNF139-DT, C2orf15, ZBTB9, IRS4, XRCC1, TTC8, RAB36, CAPSL, TTC4, RNF224, MAP6,
TNRC6A, DRC12, TRPC7, FAAP20, ALK, CCDC74B, CRMP1, CFAP47, CHLSN, ARL1, SLC10A4, SMIM18, INTS3, EOLA2-DT, CCDC30, ALOX12P2, MTRFR, TUB, MBTPS1, MIB2, MSI1, CELSR3, POLR3A, PCOLCE2, TUSC3,
NPDC1, CCDC191, FANCL, RIIAD1, NAA40, SCFD1, FBXO31, HSF4, BBS9, GBF1, PEG10, LINC01939, DMRTC1B, GHRHR, SKIC8, CIRBP, HOOK2, ZDHHC11, CELF6, LRRC37A3, ERCC3, AMPD2, EYA1, SPINT2, MELTF-AS1

Transcription factor: LMX1A (LIM homeobox transcription factor 1 alpha)
